Organism: Homo sapiens
Source: Blood transcription modules (Li and others, 2014)

Genes (19):
- ABCB6 (ATP binding cassette subfamily B member 6 (LAN blood group))
- ABCG2 (ATP binding cassette subfamily G member 2 (JR blood group))
- ALAS2 (5'-aminolevulinate synthase 2)
- AQP1 (aquaporin 1 (Colton blood group))
- C3AR1 (complement C3a receptor 1)
- C5AR1 (complement C5a receptor 1)
- CD24 (CD24 molecule)
- ELANE (elastase, neutrophil expressed)
- HLA-DRB1 (major histocompatibility complex, class II, DR beta 1)
- HP (haptoglobin)
- KCNH2 (potassium voltage-gated channel subfamily H member 2)
- LTF (lactotransferrin)
- NEDD4L (NEDD4 like E3 ubiquitin protein ligase)
- PROK2 (prokineticin 2)
- RHAG (Rh associated glycoprotein)
- SLC40A1 (solute carrier family 40 member 1)
- SLC4A1 (solute carrier family 4 member 1 (Diego blood group))
- SNCA (synuclein alpha)
- TGM2 (transglutaminase 2)

Module: enriched in membrane proteins (M124)
